zinc ion transmembrane transporter activity
Saccharomyces cerevisiae S288C, Gene Ontology annotations

Enables the transfer of zinc (Zn) ions from one side of a membrane to the other.

Identifier: GO:0005385
Parent terms: is a transition metal ion transmembrane transporter activity
Child terms with annotated genes: high-affinity zinc transmembrane transporter activity (1); low-affinity zinc ion transmembrane transporter activity (1)
Aspect: molecular function
Evidence codes: IBA biological aspect of ancestor; IEA electronic annotation; IGI genetic interaction; IMP mutant phenotype

Genes annotated directly (8):
- ZRG17 (Zn(2+) transporter ZRG17): enables, IGI with MSC2 PMID:15961382; IMP PMID:15961382
- YKE4 (Zn(2+) transporter YKE4): enables, IMP PMID:16760462; IBA
- ZRT2 (low-affinity Zn(2+) transporter ZRT2): enables, IEA
- ZRT1 (high-affinity Zn(2+) transporter ZRT1): enables, IEA
- ZRC1 (Zn(2+) transporter ZRC1): enables, IMP PMID:2693940; IBA
- COT1 (metal cation transporter COT1): enables, IGI with ZRC1 PMID:8058041; IBA
- MSC2 (metal cation transporter MSC2): enables, IMP PMID:11058603; IEA; IBA
- ZRT3 (Zn(2+) transporter ZRT3): enables, IMP PMID:10856230; IBA
